Organism: Rattus norvegicus
Source: Rat Genome Database disease ontology annotations
Evidence codes: ISO sequence orthology

Genes annotated directly (1):
- Srsf7 (serine and arginine rich splicing factor 7): ISO PMID:10432394

Disease: Glomerular Hyperfiltration
An increase in the glomerular filtration rate (GFR) that is associated with type 1 diabetes mellitus, pregnancy, kidney diseases, blood disorders, obesity, and others.
Identifier: DOID:9002179
Parent terms: is a Glomerular Diseases
